# flat cornea

Organism: Homo sapiens
Source: Harmonizome dataset HPO Gene-Disease Associations
Set type: phenotype
Association: gene-phenotype associations by mapping disease genes to disease phenotypes
Measurement: association by data aggregation

NT MGI. (Human Disease Ontology, DOID_0060287)

Genes (12):
- ADAMTSL4 (ADAMTS like 4)
- BAZ1B (bromodomain adjacent to zinc finger domain 1B)
- CLIP2 (CAP-Gly domain containing linker protein 2)
- ELN (elastin)
- FBN1 (fibrillin 1)
- GTF2I (general transcription factor IIi)
- GTF2IRD1 (GTF2I repeat domain containing 1)
- KERA (keratocan)
- LIMK1 (LIM domain kinase 1)
- PRDM5 (PR/SET domain 5)
- RFC2 (replication factor C subunit 2)
- TBL2 (transducin beta like 2)

Link: http://compbio.charite.de/hpoweb/showterm?id=HP:0007720
